# transcription from RNA polymerase III promoter (GO:0006383)

Organism: Drosophila melanogaster
Source: FlyEnrichr library GO Biological Process 2018
Set type: genes annotated to a Gene Ontology biological process

Genes (11):
- Polr3K (RNA polymerase III subunit K)
- Tbp (TATA binding protein)
- CG7099 (uncharacterized protein)
- Polr3I (RNA polymerase III subunit I)
- Pbp45 (PSEA-binding protein 45kD)
- Pbp49 (PSEA-binding protein 49kD)
- CG8950 (uncharacterized protein)
- Brf (Brf RNA polymerase III subunit)
- CG42588 (uncharacterized protein)
- Trf (TBP-related factor)
- Pbp95 (PSEA-binding protein 95kD)
